cannabis dependence
Homo sapiens, DISEASES (Jensen lab), experiments channel; confidence from 1 to 5

A drug dependence that involves the continued use of cannabis despite problems related to use of the substance.

Identifier: DOID:1849
Synonyms: marijuana dependence
Parent terms: is a hallucinogen dependence

Genes annotated directly: confidence 1, TIGA (128):
MAML3 CFAP141 ELAVL4 BAD HIKESHI SEMA3F LSMEM2 SEMA3B ST3GAL3 FBXL15 GBF1 RHOA TCF20 ZBTB20 TTC29 HDGFL3 CATSPERZ MAN2A2 PITX3 CNNM2 SLC60A2 SCAI HDDC3 NDUFAF2 C3orf62
UBAP2L H2BC9 RBM6 DPP4 BNC1 GAPVD1 AGBL4 LSM8 KCNK4 RPEL1 H4C8 H3C7 CTNNAL1 PTK2B CTTNBP2 PPP6C H3C8 FOXP2 BTN2A2 NT5C2 PTPRF RABEPK KDM4A GNAT1 SIX2
ZNF391 DRD2 PSD PLCL2 FRRS1L GPR137 ARID5B SIX3 H1-3 FANCL SLC4A10 FURIN TRMT112 RCCD1 H3C6 POU4F2 TMEM245 SMIM15 VRK2 IHO1 ELOVL3 TPM3 ZNF184 SCOC MAML2
RTKN2 ENO4 MAGI2 SHTN1 RBM5 HSPA5 BLM PRDX5 SH3GL3 BTN3A1 REV3L TMPRSS5 RUNX1T1 BTN3A2 BARHL2 UNC45A H4C7 ESRRA BDNF HAX1 HYAL3 CCDC88B SORL1 IFRD2 H2BC10
MTMR2 NFKB2 TENM2 RPS6KA4 TOX VAX1 CEP57 PRC1 ASXL1 USP4 METTL15 TANK LTAP1 EED ERC2 GNAI2 ERCC8 FES PDE4B CNOT4 H4C6 NUP210L CAMKMT PLCB3 C20orf203
NOL4L TMEM170B SLC38A3

Genes annotated directly: confidence 2, TIGA (7):
CLU, NCAM1, CHRNA2, EPHX2, SEMA6D, CADM2, SCARA3
